Dividing cells, Esophagus
Homo sapiens, singleCellBase

Papers: scRNA-seq assessment of the Human lung, spleen, and esophagus tissue stability after cold preservation
Tissue: Esophagus

Markers, PMID 31892341 (1):
- MKI67 (marker of proliferation Ki-67)
